Organism: Homo sapiens
Source: Enrichr library BioPlex 2017
Set type: proteins that physically interact with the named protein or belong to its complex
Resource: http://bioplex.hms.harvard.edu/

Genes (14):
MAPK8IP1 PROSER2 NEXN DOK4 FEZ1 RAPGEF5 PALM2AKAP2 PHAF1 ARHGAP22 CHL1 PWP1 UXS1 LILRB3 HIF1AN

Gene set: ANK3
